Organism: Homo sapiens
Source: miEAA, miRPathDB GO Biological process mature

microRNAs (10):
hsa-miR-100-5p, hsa-miR-125a-5p, hsa-miR-129-1-3p, hsa-miR-129-2-3p, hsa-miR-1301-3p, hsa-miR-149-5p, hsa-miR-23a-3p, hsa-miR-3146, hsa-miR-615-3p, hsa-miR-744-5p

microRNA set: ATP biosynthetic process
